# gambogic acid CTD 00002247

Organism: Homo sapiens
Source: Enrichr library DSigDB
Set type: genes related to a drug: targets, kinase assay hits, perturbation signatures and literature links
Resource: http://tanlab.ucdenver.edu/DSigDB/DSigDBv1.0/

Genes (22):
- NCOA3 (nuclear receptor coactivator 3)
- MAPK1 (mitogen-activated protein kinase 1)
- DDIT3 (DNA damage inducible transcript 3)
- AIFM1 (apoptosis inducing factor mitochondria associated 1)
- BAX (BCL2 associated X, apoptosis regulator)
- UMPS (uridine monophosphate synthetase)
- HSPA5 (heat shock protein family A (Hsp70) member 5)
- AKT1 (AKT serine/threonine kinase 1)
- RPS6KB1 (ribosomal protein S6 kinase B1)
- CASP9 (caspase 9)
- CASP3 (caspase 3)
- TXN (thioredoxin)
- MDM2 (MDM2 proto-oncogene)
- GSK3B (glycogen synthase kinase 3 beta)
- MAPK3 (mitogen-activated protein kinase 3)
- TXN2 (thioredoxin 2)
- PARP1 (poly(ADP-ribose) polymerase 1)
- NTRK1 (neurotrophic receptor tyrosine kinase 1)
- TYMS (thymidylate synthetase)
- NFKBIA (NFKB inhibitor alpha)
- CASP8 (caspase 8)
- BCL2 (BCL2 apoptosis regulator)
